Curated Gene Ontology annotations of one organism
Evidence codes: EXP inferred from experiment

extracellular region (cellular component, GO:0005576)
- P83542 (Phospholipase A1): located in, EXP PMID:14572904

Organism: Polistes gallicus
